Disease: combined oxidative phosphorylation deficiency 17
Species: Danio rerio
Database: Alliance of Genome Resources disease annotations
Description: A combined oxidative phosphorylation deficiency characterized by onset in the first years of life of severe hypertrophic cardiomyopathy that has material basis in homozygous or compound heterozygous mutation in the ELAC2 gene on chromosome 17p12.
Identifier: DOID:0111496
Synonyms: COMBINED OXIDATIVE PHOSPHORYLATION DEFECT TYPE 17; COXPD17
Parent terms: is a autosomal recessive disease; is a combined oxidative phosphorylation deficiency
Evidence codes: IEA electronic annotation

Associated genes (1):
- elac2 (elaC ribonuclease Z 2): implicated via orthology, IEA based on ELAC2 (Hsa)
